Organism: Homo sapiens
Source: Harmonizome dataset HMDB Metabolites of Enzymes
Set type: metabolite
Association: protein-metabolite associations by manual literature curation
Measurement: association by literature curation

Genes (34):
- APOA1 (apolipoprotein A1)
- APOA4 (apolipoprotein A4)
- APOA5 (apolipoprotein A5)
- APOB (apolipoprotein B)
- APOC3 (apolipoprotein C3)
- APOE (apolipoprotein E)
- CD36 (CD36 molecule (CD36 blood group))
- CEL (carboxyl ester lipase)
- CES1 (carboxylesterase 1)
- CETP (cholesteryl ester transfer protein)
- CPT1A (carnitine palmitoyltransferase 1A)
- CPT1B (carnitine palmitoyltransferase 1B)
- CPT2 (carnitine palmitoyltransferase 2)
- DGAT1 (diacylglycerol O-acyltransferase 1)
- DGAT2 (diacylglycerol O-acyltransferase 2)
- LIPA (lipase A, lysosomal acid type)
- LIPC (lipase C, hepatic type)
- LIPE (lipase E, hormone sensitive type)
- LIPF (lipase F, gastric type)
- LIPG (lipase G, endothelial type)
- LPL (lipoprotein lipase)
- MGLL (monoglyceride lipase)
- MOGAT1 (monoacylglycerol O-acyltransferase 1)
- MOGAT2 (monoacylglycerol O-acyltransferase 2)
- MOGAT3 (monoacylglycerol O-acyltransferase 3)
- MTTP (microsomal triglyceride transfer protein)
- P4HB (prolyl 4-hydroxylase subunit beta)
- PLB1 (phospholipase B1)
- PNLIP (pancreatic lipase)
- PNLIPRP1 (pancreatic lipase related protein 1)
- PNLIPRP2 (pancreatic lipase related protein 2 (gene/pseudogene))
- PNPLA3 (patatin like domain 3, 1-acylglycerol-3-phosphate O-acyltransferase)
- PNPLA4 (patatin like domain 4, phospholipase and triacylglycerol lipase)
- SLC27A1 (solute carrier family 27 member 1)

Gene list: TG(18:3(6Z,9Z,12Z)/18:3(9Z,12Z,15Z)/18:3(6Z,9Z,12Z))
Link: http://www.hmdb.ca/metabolites/HMDB53167
